# glucuronyl-galactosyl-proteoglycan 4-alpha-N-acetylglucosaminyltransferase activity

Organism: Gallus gallus
Source: Gene Ontology annotations
Aspect: molecular function
Evidence codes: IEA electronic annotation

Catalysis of the reaction: 3-O-(beta-D-GlcA-(1->3)-beta-D-Gal-(1->3)-beta-D-Gal-(1->4)-beta-D-Xyl)-L-seryl-[protein] + UDP-N-acetyl-alpha-D-glucosamine = 3-O-(alpha-D-GlcNAc-(1->4)-beta-D-GlcA-(1->3)-beta-D-Gal-(1->3)-beta-D-Gal-(1->4)-beta-D-Xyl)-L-seryl-[protein] + H+ + UDP.

Genes annotated directly (2):
- EXTL2 (exostosin like glycosyltransferase 2): enables, IEA
- EXTL3 (exostosin like glycosyltransferase 3): enables, IEA

Identifier: GO:0001888
Parent terms: is a acetylglucosaminyltransferase activity
